Lasiodora klugii: curated Gene Ontology annotations
Source: UniProt-GOA
Evidence codes: EXP inferred from experiment

extracellular region (cellular component, GO:0005576)
- P0DRD7 (U-theraphotoxin-Lk1a): located in, EXP PMID:37505687
- P0DRD8 (U-theraphotoxin-Lk2a): located in, EXP PMID:37505687
